GO term: regulation of Schwann cell proliferation
Species: Mus musculus
Database: Gene Ontology annotations
Description: Any process that modulates the frequency or rate of multiplication or reproduction of Schwann cells, resulting in the expansion of their population. Schwann cells are a type of glial cell in the peripheral nervous system.
Identifier: GO:0010624
Parent terms: is a regulation of glial cell proliferation
Regulates: regulates Schwann cell proliferation
Child terms with annotated genes: positive regulation of Schwann cell proliferation (4); negative regulation of Schwann cell proliferation (7)
Aspect: biological process
Evidence codes: IMP mutant phenotype

Genes annotated directly (1):
- Pmp22 (peripheral myelin protein 22): acts upstream of or within, IMP PMID:11673320

Further genes annotated to more specific terms (11):
- Ascl2 (achaete-scute family bHLH transcription factor 2)
- Cers2 (ceramide synthase 2)
- Dicer1 (dicer 1, ribonuclease type III)
- Fas (Fas cell surface death receptor)
- Fgf9 (fibroblast growth factor 9)
- Gfap (glial fibrillary acidic protein)
- Nrg1 (neuregulin 1)
- Rnf10 (ring finger protein 10)
- Runx2 (runt related transcription factor 2)
- Ski (ski proto-oncogene)
- Sox10 (SRY (sex determining region Y)-box 10)
